Relations of Homo sapiens POLD1 in MSigDB transcription factor motif sets, through Pathway Commons

POLD1 has its expression controlled by E2F1; E2F4; HNF1A; HNF4A; LEF1; RB1; SP1; TCF4; TFDP1; TFDP2; VDR.